Organism: Homo sapiens
Source: Enrichr library lncHUB lncRNA Co-Expression
Set type: genes whose expression correlates most with the named gene across public RNA-seq samples
Resource: https://amp.pharm.mssm.edu/lnchub/

Genes (100):
- SLC45A2 (solute carrier family 45 member 2)
- ST3GAL4 (ST3 beta-galactoside alpha-2,3-sialyltransferase 4)
- SLC6A15 (solute carrier family 6 member 15)
- GPR137B (G protein-coupled receptor 137B)
- PHACTR1 (phosphatase and actin regulator 1)
- RGS20 (regulator of G protein signaling 20)
- CLCN7 (Cl-/H+ antiporter 7)
- PRAME (PRAME nuclear receptor transcriptional regulator)
- VAT1 (vesicle amine transport 1)
- PPT2-EGFL8 (PPT2-EGFL8 readthrough (NMD candidate))
- HPS5 (HPS5 biogenesis of lysosomal organelles complex 2 subunit 2)
- MLANA (melan-A)
- TRPV2 (transient receptor potential cation channel subfamily V member 2)
- NSG1 (neuronal vesicle trafficking associated 1)
- SNX8 (sorting nexin 8)
- DSTYK (dual serine/threonine and tyrosine protein kinase)
- PLOD3 (procollagen-lysine,2-oxoglutarate 5-dioxygenase 3)
- ROPN1 (rhophilin associated tail protein 1)
- IGSF3 (immunoglobulin superfamily member 3)
- RHOQ (ras homolog family member Q)
- ALX1 (ALX homeobox 1)
- ZC3H13 (zinc finger CCCH-type containing 13)
- PSEN2 (presenilin 2)
- FOXD3 (forkhead box D3)
- MITF (melanocyte inducing transcription factor)
- SPRY4 (sprouty RTK signaling antagonist 4)
- C10orf90 (chromosome 10 open reading frame 90)
- WDR3 (WD repeat domain 3)
- PLXNC1 (plexin C1)
- GLMP (glycosylated lysosomal membrane protein)
- AP1S2 (adaptor related protein complex 1 subunit sigma 2)
- SOX10 (SRY-box transcription factor 10)
- ZNF106 (zinc finger protein 106)
- ST3GAL6 (ST3 beta-galactoside alpha-2,3-sialyltransferase 6)
- TRIB2 (tribbles pseudokinase 2)
- WARS2 (tryptophanyl tRNA synthetase 2, mitochondrial)
- TEKTIP1 (tektin bundle interacting protein 1)
- SLC24A5 (solute carrier family 24 member 5)
- MYO10 (myosin X)
- GPR143 (G protein-coupled receptor 143)
- MINAR1 (membrane integral NOTCH2 associated receptor 1)
- PMEL (premelanosome protein)
- PPT2 (palmitoyl-protein thioesterase 2)
- MCAM (melanoma cell adhesion molecule)
- S100A1 (S100 calcium binding protein A1)
- HPS4 (HPS4 biogenesis of lysosomal organelles complex 3 subunit 2)
- MYEF2 (myelin expression factor 2)
- ANXA5 (annexin A5)
- STX7 (syntaxin 7)
- TBC1D7 (TBC1 domain family member 7)
- MMP17 (matrix metallopeptidase 17)
- LZTS1 (leucine zipper tumor suppressor 1)
- MC1R (melanocortin 1 receptor)
- EXTL1 (exostosin like glycosyltransferase 1)
- ZNF697 (zinc finger protein 697)
- SYDE1 (synapse defective Rho GTPase activating protein 1)
- SLC35B4 (solute carrier family 35 member B4)
- ETV5 (ETS variant transcription factor 5)
- TRIM51 (tripartite motif-containing 51)
- EDNRB (endothelin receptor type B)
- FARP2 (FERM, ARH/RhoGEF and pleckstrin domain protein 2)
- IRF4 (interferon regulatory factor 4)
- CD63 (CD63 molecule)
- SNCA (synuclein alpha)
- CDK2 (cyclin dependent kinase 2)
- CABLES1 (Cdk5 and Abl enzyme substrate 1)
- CRTAP (cartilage associated protein)
- CHCHD6 (coiled-coil-helix-coiled-coil-helix domain containing 6)
- FMN1 (formin 1)
- ROPN1B (rhophilin associated tail protein 1B)
- ARHGEF11 (Rho guanine nucleotide exchange factor 11)
- MIA (MIA SH3 domain containing)
- TYR (tyrosinase)
- SEC22B (SEC22 homolog B, vesicle trafficking protein)
- ABL2 (ABL proto-oncogene 2, non-receptor tyrosine kinase)
- SGCD (sarcoglycan delta)
- KIRREL1 (kirre like nephrin family adhesion molecule 1)
- MIA-RAB4B (MIA-RAB4B readthrough (NMD candidate))
- PARVB (parvin beta)
- CA14 (carbonic anhydrase 14)
- MFSD12 (major facilitator superfamily domain containing 12)
- MYO5A (myosin VA)
- MOK (MOK protein kinase)
- SRGAP2 (SLIT-ROBO Rho GTPase activating protein 2)
- HMCN1 (hemicentin 1)
- TFAP2A (transcription factor AP-2 alpha)
- CAPN3 (calpain 3)
- ANKS1A (ankyrin repeat and sterile alpha motif domain containing 1A)
- CDH19 (cadherin 19)
- PHGDH (phosphoglycerate dehydrogenase)
- MAD1L1 (mitotic arrest deficient 1 like 1)
- BIN3 (bridging integrator 3)
- OPN1SW (opsin 1, short wave sensitive)
- ATP1A1 (ATPase Na+/K+ transporting subunit alpha 1)
- RENBP (renin binding protein)
- SDCBP (syndecan binding protein)
- TNFRSF14 (TNF receptor superfamily member 14)
- CYTH3 (cytohesin 3)
- GYPC (glycophorin C (Gerbich blood group))
- PAX3 (paired box 3)

Gene list: LINC00622
